# a-USP9X (USP9X)

Organism: Homo sapiens
Source: Harmonizome dataset NURSA Protein Complexes
Set type: protein complex
Association: protein-protein complex associations by identification of protein in complex recovered using IP-MS
Measurement: protein complex by immuno-precipitation followed by mass spectrometry

Genes (152):
ACTB, AKAP8, APPL2, BCAS2, C4A, CLTC, CPSF6, DBT, DDB1, DDX17, DDX20, DDX47, DDX5, DHX9, DNAH5, DSG1, ECHS1, ELAVL1, FLNA, GEMIN4, GEMIN5, GEMIN6, GLS, GMPPB, GOLGB1,
GPSM1, GYG1, H1-10, H2AZ2, H2BC6, H4C15, HNRNPA1, HNRNPA2B1, HNRNPA3, HNRNPAB, HNRNPC, HNRNPCL1, HNRNPK, HNRNPM, HNRNPR, HNRNPU, HNRNPUL1, HNRNPUL2, HSPA1B, HSPA5, HSPA6, HSPA8, HSPA9, HSPB1, ILF2,
ILF3, INTS8, IRS1, JUP, KIF20B, LCN1, LEO1, LMNA, MATR3, MRPS15, MRPS18B, MRPS22, MRPS23, MRPS26, MRPS28, MRPS31, MRPS35, MRPS9, MYH14, MYH9, MYL12B, MYL6B, MYO1B, MYO6, MZT2A,
MZT2B, NECAB1, NEDD1, NFX1, NME7, NOP56, NUCLEOLIN, NUMA1, PABPC1, PABPC1L, PABPC3, PABPC4, PAF1, PLEC, PRPF4, PTBP1, PTCD3, RALY, RANBP10, RBM15, RBM15B, RBM33, RBMX, RPL11, RPL12,
RPL13, RPL23AP5, RPL29, RPL31, RPL4, RPL6, RPL7A, RPL8, RPL9, RPLP0, RPLP1, RPLP2, RPS14, RPS3, S100A7, SAPCD2, SF3B2, SFPQ, SLC25A5, SMARCA4, SMN2, SNRPA, SNRPB, SNRPD1, SNRPD2,
SNRPD3, SNRPE, SRP14, SRP9, SRSF1, SRSF3, SSB, STAT1, SYNCRIP, TFG, THEM6, TRA2A, TRIOBP, TUBB, TUBB3, TUBG1, TUBGCP2, TUBGCP3, TUBGCP4, TUBGCP5, TUBGCP6, UBA52, USP9X, USP9Y, VPS13C,
YBX1, ZNF326
